GO term: mitochondrial tRNA 3'-end processing
Species: Arabidopsis thaliana
Database: Gene Ontology annotations
Description: The process in which the 3' end of a pre-tRNA molecule is converted to that of a mature tRNA in the mitochondrion.
Identifier: GO:1990180
Synonyms: tRNA 3' processing in mitochondria; tRNA 3' processing in mitochondrion; tRNA 3'-end processing in mitochondria
Parent terms: is a mitochondrial RNA 3'-end processing; is a tRNA 3'-end processing; is a mitochondrial tRNA processing
Aspect: biological process
Evidence codes: IBA biological aspect of ancestor

Genes annotated directly (2):
- TRZ4 (tRNAse Z4): involved in, IBA
- TRZ3 (tRNAse Z3): involved in, IBA
